Organism: Mus musculus
Source: Alliance of Genome Resources disease annotations
Evidence codes: IEA electronic annotation

Associated genes (1):
- Ercc6 (excision repair cross-complementing rodent repair deficiency, complementation group 6): implicated via orthology, IEA based on ERCC6 (Hsa)

Disease: De Sanctis-Cacchione syndrome
A xeroderma pigmentosum characterized by xeroderma pigmentosum, short stature, intellectual disabilities, and progressive neurologic degeneration.
Identifier: DOID:0112158
Synonyms: Desanctis-Cacchione Syndrome; xeroderma pigmentosum, mental deficiency, dwarfism, and gonadal hypoplasia; xeroderma pigmentosum with neurologic manifestation; xerodermic idiocy of de Sanctis and Cacchione
Parent terms: is a xeroderma pigmentosum; is a intellectual disability; is a hypogonadism; is a Dwarfism
